microRNA set: negative regulation of chondrocyte differentiation
Species: Homo sapiens
Database: miEAA, miRPathDB GO Biological process mature

microRNAs (6):
hsa-miR-101-3p, hsa-miR-138-5p, hsa-miR-140-5p, hsa-miR-181a-5p, hsa-miR-199a-5p, hsa-miR-6740-5p
